GO term: rough endoplasmic reticulum
Species: Bos taurus
Database: Gene Ontology annotations
Description: The rough (or granular) endoplasmic reticulum (ER) has ribosomes adhering to the outer surface; the ribosomes are the site of translation of the mRNA for those proteins which are either to be retained within the cisternae (ER-resident proteins), the proteins of the lysosomes, or the proteins destined for export from the cell. Glycoproteins undergo their initial glycosylation within the cisternae.
Identifier: GO:0005791
Synonyms: RER; rough ER
Parent terms: is a endoplasmic reticulum
Child terms with annotated genes: rough endoplasmic reticulum membrane (20); rough endoplasmic reticulum lumen (1)
Aspect: cellular component
Evidence codes: IBA biological aspect of ancestor; IDA direct assay; IEA electronic annotation; ISS sequence or structural similarity

Genes annotated directly (9):
- CKAP4 (cytoskeleton associated protein 4): is active in, IBA | located in, IEA
- F12 (coagulation factor XII): is active in, IBA
- HGFAC (HGF activator): is active in, IBA | located in, IEA
- ITPR1 (inositol 1,4,5-trisphosphate receptor type 1): located in, IEA | part of, IDA PMID:11584008
- ITPR2 (inositol 1,4,5-trisphosphate receptor type 2): located in, IEA | part of, IDA PMID:11584008
- ITPR3 (inositol 1,4,5-trisphosphate receptor type 3): located in, IEA | part of, IDA PMID:11584008
- LRAT (lecithin retinol acyltransferase): is active in, IBA | located in, IEA
- PTGDS (prostaglandin D2 synthase): located in, IEA; ISS
- TMEM97 (transmembrane protein 97): located in, ISS

Genes annotated directly: located in, IEA (19):
A0AAA9S9T4, CCDC47, E1B8G4, E1BEQ3, F1MUM6, FKRP, G3N2R1, HM13, LIN28A, LOC100336029, LOC112448430, LOC132343974, PKM, PLOD3, STAU1, SUCO, SYNE3, TMCC1, ZC3H12A

Genes annotated directly: located in, ISS; IEA (10):
HCRT, RPS23, RPS21, RPL27, RPL18, RPS28, RPS26, RPS29, RPL6, MYOC

Further genes annotated to more specific terms (13):
ALG5, ARL6IP1, LRPAP1, MACO1, PI4KB, PIGA, PLOD1, SEC61A1, SEC61A2, SEC61B, SEC61G, SRPRA, SRPRB
